Compounds and their targets, DGIdb
Organism: Homo sapiens

HIF-1ALPHA: HIF1A (TdgClinicalTrial)
SPC/ENZ2968: HIF1A (TdgClinicalTrial)
ANTI-HIF-1ALPHA LNA ANTISENSE OLIGONUCLEOTIDE EZN-2968: HIF1A (inhibitor; TALC, TTD)
PX-478: HIF1A (inhibitor; TALC, TTD, TdgClinicalTrial)
L-4-THIOPROLINE: HIF1AN (DTC); EGLN1 (DTC)
L-3,4-DEHYDROPROLINE: HIF1AN (DTC); EGLN1 (DTC)
COMPOUND 5B [PMID: 24900464]: HIPK2 (inhibitor; GuideToPharmacology); DYRK2 (inhibitor; GuideToPharmacology); GSK3B (inhibitor; GuideToPharmacology)
VDA-1102 topical ointment: HK2 (TTD); VDAC1 (TTD)
DNDI1417874: HKDC1 (DTC)
POLYVALENT MELANOMA VACCINE: HLA-A (NCI)
TETANUS ANTITOXIN: HLA-A (PharmGKB)
BACAMPICILLIN: HLA-A (PharmGKB)
VANCOMYCIN: HLA-A (PharmGKB)
zidovudine / lamivudine / abacavir: HLA-B (PharmGKB)
TRICHLOROETHYLENE: HLA-B (PharmGKB)
lamivudine / abacavir: HLA-B (PharmGKB)
dolutegravir / abacavir / lamivudine: HLA-B (PharmGKB)
SULFAMETHOXAZOLE / TRIMETHOPRIM: HLA-B (PharmGKB); GSTM1 (PharmGKB); HLA-C (PharmGKB)
cabotegravir / rilpivirine: HLA-B (PharmGKB); UGT1A1 (PharmGKB)
VELIMOGENE ALIPLASMID: HLA-B (TTD)
Rubella vaccines: HLA-C (PharmGKB); HLA-B (PharmGKB)
INFLUENZA VACCINE: HLA-DRB1 (PharmGKB)
BUCILLAMINE: HLA-DRB1 (PharmGKB); HLA-DQB1 (PharmGKB)
RILONACEPT: HLA-DRB1 (PharmGKB); IL1B (inhibitor; ChEMBL, TTD); IL1A (TEND, TdgClinicalTrial)
PLOVAMER ACETATE: HLA-DRB1 (modulator; ChEMBL)
LYM-1: HLA-DRB1 (other/unknown; ChEMBL, TTD)
1D09C3: HLA-DRB3 (TdgClinicalTrial); HLA-DRA (TdgClinicalTrial); HLA-DRB4 (TdgClinicalTrial)
GIVOSIRAN: HMBS (FDA, PharmGKB); CPOX (FDA, PharmGKB); PPOX (FDA, PharmGKB)
P-9808: HMBS (TTD)
RAAV5-PBGD: HMBS (TdgClinicalTrial)
SULFURIC ACID: HMGB1 (NCI)
DNA INTERCALATING AGENT: HMGB1 (NCI)
THERAPEUTIC AUTOLOGOUS DENDRITIC CELLS: HMGB1 (NCI); ERBB2 (NCI)
GP100 ANTIGEN: HMGB1 (NCI); NPTN (NCI); CSF2 (NCI)
STALLIMYCIN: HMGB1 (NCI); POLK (DTC)
PMID27537201-Compound-Figure13b: HMGCR (TTD)
Poly-substituted miazine derivative 1: HMGCR (TTD)
Crestor/TriLipix: HMGCR (TTD)
NCX-6560: HMGCR (TTD)
PMID27537201-Compound-Figure15a: HMGCR (TTD)
